embryonic hindlimb morphogenesis
Macaca mulatta, Gene Ontology annotations

The process, occurring in the embryo, by which the anatomical structures of the hindlimbs are generated and organized. The hindlimbs are the posterior limbs of an animal.

Identifier: GO:0035116
Parent terms: is a embryonic limb morphogenesis; is a hindlimb morphogenesis
Aspect: biological process
Evidence codes: IEA electronic annotation

Genes annotated directly: involved in, IEA (5):
AFF3, OSR1, PITX1, TBX4, WNT7A
